Organism: Mus musculus
Source: Gene Ontology annotations
Aspect: biological process
Evidence codes: IDA direct assay; IMP mutant phenotype

Genes annotated directly (2):
- Nr1h3 (nuclear receptor subfamily 1, group H, member 3): involved in, IMP PMID:18806227
- Idua (iduronidase, alpha-L): acts upstream of or within, IDA PMID:16979922; IMP PMID:16979922

GO term: negative regulation of secretion of lysosomal enzymes
Any process that decreases the rate, frequency or extent of secretion of lysosomal enzymes, the controlled release of lysosomal enzymes by a cell.
Identifier: GO:0090341
Parent terms: is a negative regulation of protein secretion; is a regulation of secretion of lysosomal enzymes
Regulates: negatively regulates secretion of lysosomal enzymes
